# GO0010467 gene expression

Organism: Mus musculus
Source: miEAA, miRWalk GO mature

microRNAs (7):
- mmu-miR-132-3p
- mmu-miR-136-5p
- mmu-miR-146a-5p
- mmu-miR-223-3p
- mmu-miR-297a-5p
- mmu-miR-340-5p
- mmu-miR-9-5p
